Organism: Homo sapiens
Source: miEAA, miRBase Seed family mature

microRNAs (1):
hsa-miR-520g-5p

microRNA set: CUAGAGG
